Gene list: Chronic myelomonocytic leukemia
Species: Homo sapiens
Database: Enrichr library Rare Diseases AutoRIF ARCHS4 Predictions
Set type: genes associated with a disease
Resource: https://amp.pharm.mssm.edu/geneshot/

Genes (200):
ABCC1 ACSL1 ACTR2 ADA2 ADAM8 ADAR ADCY7 ADGRE2 ADORA2A AMPD3 AOAH AP5B1 APBB1IP APOBR ARAP1 ARHGAP27 ARHGAP30 ARHGAP4 ARHGAP45 ARHGEF2 ARRB2 BCL3 CCR1 CCR5 CD274
CD4 CD53 CD68 CHST11 CMTR1 CREG1 CSF2RB CSK CTSS CTSZ CYBA CYBB CYTH1 CYTH4 DHX58 DNM2 DOCK2 DOCK8 DOK3 EFHD2 EHBP1L1 EHD1 ELF4 ELL EMILIN2
FBRS FCGRT FERMT3 FMNL1 GAK GBP2 GMIP GNAI2 GPR84 GPSM3 GRAMD1A GRK2 GRN HCK HCLS1 HELZ2 HLA-A HLA-B HLA-E ICAM1 IFNGR2 IGF2R IL10RA IL17RA IL4R
IRF5 IRF7 ISY1-RAB43 ITGAX KHNYN KLF13 LAPTM5 LCP1 LCP2 LGALS9 LILRB1 LILRB2 LILRB3 LILRB4 LITAF LSP1 LYN MAN2B1 MAPKAPK2 MCL1 MGAT1 MPEG1 MSC MSN MX2
MYO1G MYO9B N4BP1 NADK NBEAL2 NCF1 NCF2 NCF4 NCKAP1L NFKB1 NFKB2 NFKBIE NINJ1 NLRC5 NOD2 NPL NRROS OAS2 OGFR OSCAR PARP10 PARP12 PARP14 PARVG PBX2
PFKFB3 PIK3AP1 PIK3R5 PILRA PIM3 PLCB2 PLEK PLEKHO1 PLEKHO2 PPP1R18 PPP6R1 PRKCD PTK2B PTPN1 PTPN6 RAB35 RAPGEF1 RASSF5 RELB RELT RHOG RIN3 RNF19B RPS6KA1 SBNO2
SEPTIN9 SH3BP1 SIGLEC1 SIGLEC9 SIPA1 SLAMF7 SLC15A3 SMAP2 SPI1 SQOR STAT5A STAT5B STAT6 STK40 STX11 STXBP2 SUN2 SYK TAP1 TBC1D2B TBXAS1 TCIRG1 TEP1 TFEC TGFB1
THEMIS2 TICAM1 TLN1 TLR2 TLR4 TLR8 TMEM127 TNFAIP2 TNFRSF14 TNFRSF1B TNIP1 TRAF1 TRAPPC10 TRIM25 TYK2 TYMP UNC13D UNC93B1 VASP VAV1 WAS WDR81 WIPF1 ZC3H12A ZNF710
